Organism: Mus musculus
Source: Enrichr library MGI Mammalian Phenotype Level 4 2024
Set type: genes associated with a phenotype
Resource: http://www.informatics.jax.org/

Genes (59):
- Tent5a (terminal nucleotidyltransferase 5A)
- Phex (phosphate regulating endopeptidase homolog, X-linked)
- Col10a1 (collagen, type X, alpha 1)
- Psph (phosphoserine phosphatase)
- Tnfsf11 (tumor necrosis factor (ligand) superfamily, member 11)
- Ube2g1 (ubiquitin-conjugating enzyme E2G 1)
- Hspg2 (perlecan (heparan sulfate proteoglycan 2))
- Lepr (leptin receptor)
- Itgb1bp1 (integrin beta 1 binding protein 1)
- Fgfrl1 (fibroblast growth factor receptor-like 1)
- Pcsk5 (proprotein convertase subtilisin/kexin type 5)
- Sik3 (SIK family kinase 3)
- Runx2 (runt related transcription factor 2)
- Tbx4 (T-box 4)
- TP63
- Hdac2 (histone deacetylase 2)
- Hcar1 (hydrocarboxylic acid receptor 1)
- Dnajc15 (DnaJ heat shock protein family (Hsp40) member C15)
- Pole4 (polymerase (DNA-directed), epsilon 4 (p12 subunit))
- Dgcr2 (DiGeorge syndrome critical region gene 2)
- C1rl (complement component 1, r subcomponent-like)
- Npr2 (natriuretic peptide receptor 2)
- Nek1 (NIMA (never in mitosis gene a)-related expressed kinase 1)
- Fign (fidgetin)
- Fgfr2 (fibroblast growth factor receptor 2)
- Atp7a (ATPase, copper transporting, alpha polypeptide)
- Pbx1 (pre B cell leukemia homeobox 1)
- Pitx1 (paired-like homeodomain transcription factor 1)
- Col2a1 (collagen, type II, alpha 1)
- Cpap (centrosome assembly and centriole elongation protein)
- Ttc28 (tetratricopeptide repeat domain 28)
- Scnn1b (sodium channel, nonvoltage-gated 1 beta)
- T (brachyury, T-box transcription factor T)
- Bbs9 (Bardet-Biedl syndrome 9)
- Tg (thyroglobulin)
- Hoxc10 (homeobox C10)
- Map3k20 (mitogen-activated protein kinase kinase kinase 20)
- Lrrk1 (leucine-rich repeat kinase 1)
- Col1a1 (collagen, type I, alpha 1)
- Orc3 (origin recognition complex, subunit 3)
- Pappa2 (pappalysin 2)
- Arsb (arylsulfatase B)
- Fbn2 (fibrillin 2)
- Comp (cartilage oligomeric matrix protein)
- Arl8b (ADP-ribosylation factor-like 8B)
- Cyp27b1 (cytochrome P450, family 27, subfamily b, polypeptide 1)
- Scyl1 (SCY1-like 1 (S. cerevisiae))
- Aff3 (AF4/FMR2 family, member 3)
- Rnaseh2c (ribonuclease H2, subunit C)
- Firrm (FIGNL1 interacting regulator of recombination and mitosis)
- Fgf10 (fibroblast growth factor 10)
- Akap9 (A kinase anchor protein 9)
- Col9a2 (collagen, type IX, alpha 2)
- Sirt1 (sirtuin 1)
- Twist1 (twist basic helix-loop-helix transcription factor 1)
- Tbx3 (T-box 3)
- Fbn1 (fibrillin 1)
- Smoc1 (SPARC related modular calcium binding 1)
- Ift80 (intraflagellar transport 80)

Gene list: Abnormal Pelvic Girdle Bone Morphology MP:0004509
